protein lipidation
Rattus norvegicus, Gene Ontology annotations

The covalent attachment of lipid groups to an amino acid in a protein.

Identifier: GO:0006497
Synonyms: lipid:protein modification; protein amino acid lipidation
Parent terms: is a protein modification process; part of lipoprotein biosynthetic process
Child terms with annotated genes: N-terminal protein lipidation (3); protein octanoylation (1); protein palmitoylation (8); protein myristoylation (3)
Aspect: biological process
Evidence codes: ISS sequence or structural similarity

Genes annotated directly (2):
- Alox12b (arachidonate 12-lipoxygenase, 12R type): involved in, ISS
- Ugcg (UDP-glucose ceramide glucosyltransferase): involved in, ISS

Further genes annotated to more specific terms (12):
- Glul (glutamate-ammonia ligase)
- Mboat4 (membrane bound ghrelin O-acyltransferase MBOAT4)
- Nmt1 (N-myristoyltransferase 1)
- Ppm1a (protein phosphatase, Mg2+/Mn2+ dependent, 1A)
- Ppm1b (protein phosphatase, Mg2+/Mn2+ dependent, 1B)
- Selenok (selenoprotein K)
- Zdhhc12 (zDHHC palmitoyltransferase 12)
- Zdhhc15 (zDHHC palmitoyltransferase 15)
- Zdhhc17 (zDHHC palmitoyltransferase 17)
- Zdhhc18 (zDHHC palmitoyltransferase 18)
- Zdhhc2 (zDHHC palmitoyltransferase 2)
- Zdhhc7 (zDHHC palmitoyltransferase 7)
